Organism: Homo sapiens
Source: Harmonizome dataset GO Biological Process Annotations 2015
Set type: biological process

Genes (136):
- ACOD1 (aconitate decarboxylase 1)
- ACVR1C (activin A receptor type 1C)
- ADA (adenosine deaminase)
- ADAR (adenosine deaminase RNA specific)
- APCS (amyloid P component, serum)
- APOBEC3C (apolipoprotein B mRNA editing enzyme catalytic subunit 3C)
- APOBEC3F (apolipoprotein B mRNA editing enzyme catalytic subunit 3F)
- APOBEC3G (apolipoprotein B mRNA editing enzyme catalytic subunit 3G)
- APOBEC3H (apolipoprotein B mRNA editing enzyme catalytic subunit 3H)
- ARHGDIB (Rho GDP dissociation inhibitor beta)
- ASTL (astacin like metalloendopeptidase)
- BPIFA1 (BPI fold containing family A member 1)
- BST2 (bone marrow stromal cell antigen 2)
- BTBD17 (BTB domain containing 17)
- C1QBP (complement C1q binding protein)
- CACTIN (cactin, spliceosome C complex subunit)
- CAMP (cathelicidin antimicrobial peptide)
- CCL3 (C-C motif chemokine ligand 3)
- CCL5 (C-C motif chemokine ligand 5)
- CCNK (cyclin K)
- CD36 (CD36 molecule (CD36 blood group))
- CTSG (cathepsin G)
- DEFB114 (defensin beta 114)
- DHX58 (DExH-box helicase 58)
- EIF2AK2 (eukaryotic translation initiation factor 2 alpha kinase 2)
- ELANE (elastase, neutrophil expressed)
- FAM111A (FAM111 trypsin like peptidase A)
- FCN1 (ficolin 1)
- FCN3 (ficolin 3)
- GPR149 (G protein-coupled receptor 149)
- GSN (gelsolin)
- HDAC1 (histone deacetylase 1)
- HMGA2 (high mobility group AT-hook 2)
- HTRA1 (HtrA serine peptidase 1)
- IFI16 (interferon gamma inducible protein 16)
- IFIT1 (interferon induced protein with tetratricopeptide repeats 1)
- IFITM1 (interferon induced transmembrane protein 1)
- IFITM2 (interferon induced transmembrane protein 2)
- IFITM3 (interferon induced transmembrane protein 3)
- IFNA2 (interferon alpha 2)
- IFNB1 (interferon beta 1)
- IFNG (interferon gamma)
- IFNL3 (interferon lambda 3)
- IFT54 (intraflagellar transport 54)
- IGF1 (insulin like growth factor 1)
- IL10 (interleukin 10)
- IL12B (interleukin 12B)
- IL2RA (interleukin 2 receptor subunit alpha)
- ILF3 (interleukin enhancer binding factor 3)
- INPP5K (inositol polyphosphate-5-phosphatase K)
- IRF3 (interferon regulatory factor 3)
- IRF8 (interferon regulatory factor 8)
- ISG15 (ISG15 ubiquitin like modifier)
- ISG20 (interferon stimulated exonuclease gene 20)
- ITCH (itchy E3 ubiquitin protein ligase)
- ITGAV (integrin subunit alpha V)
- JUN (Jun proto-oncogene, AP-1 transcription factor subunit)
- LBP (lipopolysaccharide binding protein)
- LTA (lymphotoxin alpha)
- LTF (lactotransferrin)
- MAVS (mitochondrial antiviral signaling protein)
- MBL2 (mannose binding lectin 2)
- MICB (MHC class I polypeptide-related sequence B)
- MID2 (midline 2)
- MPO (myeloperoxidase)
- MUL1 (mitochondrial E3 ubiquitin protein ligase 1)
- MX1 (MX dynamin like GTPase 1)
- NFKBIL1 (NFKB inhibitor like 1)
- NLRX1 (NLR family member X1)
- NOD2 (nucleotide binding oligomerization domain containing 2)
- NODAL (nodal growth differentiation factor)
- NPPC (natriuretic peptide C)
- NPR2 (natriuretic peptide receptor 2)
- OAS1 (2'-5'-oligoadenylate synthetase 1)
- OAS3 (2'-5'-oligoadenylate synthetase 3)
- OASL (2'-5'-oligoadenylate synthetase like)
- OVGP1 (oviductal glycoprotein 1)
- PARP10 (poly(ADP-ribose) polymerase family member 10)
- PCBP2 (poly(rC) binding protein 2)
- PLSCR1 (phospholipid scramblase 1)
- PML (PML nuclear body scaffold)
- POU2F3 (POU class 2 homeobox 3)
- PPM1B (protein phosphatase, Mg2+/Mn2+ dependent 1B)
- PRDM1 (PR/SET domain 1)
- PRDX4 (peroxiredoxin 4)
- PRKN (parkin RBR E3 ubiquitin protein ligase)
- PROX1 (prospero homeobox 1)
- PTX3 (pentraxin 3)
- REST (RE1 silencing transcription factor)
- RNASEL (ribonuclease L)
- RSAD2 (radical S-adenosyl methionine domain containing 2)
- SIGIRR (single Ig and TIR domain containing)
- SIRT2 (sirtuin 2)
- SLPI (secretory leukocyte peptidase inhibitor)
- SNX3 (sorting nexin 3)
- SPINK13 (serine peptidase inhibitor Kazal type 13)
- SRPK1 (SRSF protein kinase 1)
- SRPK2 (SRSF protein kinase 2)
- STAT1 (signal transducer and activator of transcription 1)
- TARBP2 (TARBP2 subunit of RISC loading complex)
- TARDBP (TAR DNA binding protein)
- TFAP4 (transcription factor AP-4)
- TIMP1 (TIMP metallopeptidase inhibitor 1)
- TIRAP (TIR domain containing adaptor protein)
- TLR2 (toll like receptor 2)
- TNF (tumor necrosis factor)
- TNFAIP3 (TNF alpha induced protein 3)
- TNIP1 (TNFAIP3 interacting protein 1)
- TPST2 (tyrosylprotein sulfotransferase 2)
- TRIB1 (tribbles pseudokinase 1)
- TRIM10 (tripartite motif containing 10)
- TRIM11 (tripartite motif containing 11)
- TRIM13 (tripartite motif containing 13)
- TRIM14 (tripartite motif containing 14)
- TRIM15 (tripartite motif containing 15)
- TRIM21 (tripartite motif containing 21)
- TRIM25 (tripartite motif containing 25)
- TRIM26 (tripartite motif containing 26)
- TRIM27 (tripartite motif containing 27)
- TRIM28 (tripartite motif containing 28)
- TRIM31 (tripartite motif containing 31)
- TRIM32 (tripartite motif containing 32)
- TRIM35 (tripartite motif containing 35)
- TRIM38 (tripartite motif containing 38)
- TRIM5 (tripartite motif containing 5)
- TRIM56 (tripartite motif containing 56)
- TRIM62 (tripartite motif containing 62)
- TRIM8 (tripartite motif containing 8)
- TSPAN6 (tetraspanin 6)
- VAPA (VAMP associated protein A)
- WEE2 (WEE2 oocyte meiosis inhibiting kinase)
- ZC3HAV1 (zinc finger CCCH-type containing, antiviral 1)
- ZNF639 (zinc finger protein 639)
- ZP2 (zona pellucida glycoprotein 2)
- ZP3 (zona pellucida glycoprotein 3)
- ZP4 (zona pellucida glycoprotein 4)

Gene list: negative regulation of multi-organism process
Any process that stops, prevents, or reduces the frequency, rate or extent of a multi-organism process, a process in which an organism has an effect on another organism of the same or different species. (Gene Ontology, GO_0043901)
Link: http://amigo.geneontology.org/amigo/term/GO:0043901
